amyloid-beta clearance (GO:0097242)
Rattus norvegicus, miEAA, GO Annotations indirect mature

microRNAs (2):
rno-miR-378a-3p, rno-miR-320-3p
